transmembrane-ephrin receptor activity
Homo sapiens, Harmonizome dataset GO Molecular Function Annotations 2015

Combining with a transmembrane ephrin to initiate a change in cell activity. (Gene Ontology, GO_0005005)

Link: http://amigo.geneontology.org/amigo/term/GO:0005005
Set type: molecular function

Genes (8):
EFNA3, EFNA4, EFNB3, EPHA1, EPHA4, EPHA5, EPHB1, EPHB2
